Organism: Saccharomyces cerevisiae
Source: YeastEnrichr library GO Biological Process 2018
Set type: genes annotated to a Gene Ontology biological process

Genes (68):
- TEL2 (Tel2p)
- PCD1 (8-oxo-dGTP diphosphatase)
- ORC6 (origin recognition complex subunit 6)
- MCM5 (MCM DNA helicase complex subunit MCM5)
- CGI121 (Cgi121p)
- RAD51 (recombinase RAD51)
- ESA1 (NuA4 histone acetyltransferase complex catalytic subunit ESA1)
- YEN1 (crossover junction endodeoxyribonuclease)
- IXR1 (DNA-binding transcription repressor IXR1)
- RAD53 (serine/threonine/tyrosine protein kinase RAD53)
- POL2 (DNA polymerase epsilon catalytic subunit)
- CDC45 (DNA replication initiation factor CDC45)
- STM1 (Stm1p)
- POL32 (DNA polymerase delta subunit POL32)
- DNL4 (DNA ligase (ATP) DNL4)
- ORC3 (origin recognition complex subunit 3)
- IRC3 (double-stranded DNA-dependent ATPase)
- SIT4 (type 2A-related serine/threonine-protein phosphatase SIT4)
- RAD59 (Rad59p)
- NOC3 (Noc3p)
- SWD2 (WD-repeat containing protein SWD2)
- RAD27 (multifunctional nuclease RAD27)
- TEL1 (DNA-binding protein kinase TEL1)
- RAD55 (putative DNA-dependent ATPase RAD55)
- RAD54 (DNA-dependent ATPase RAD54)
- ELG1 (Elg1p)
- RAD50 (MRX complex DNA-binding subunit)
- RAD24 (Rad24p)
- TOP2 (DNA topoisomerase 2)
- MCM3 (MCM DNA helicase complex subunit MCM3)
- MCM10 (Mcm10p)
- RFC1 (replication factor C subunit 1)
- EBS1 (Ebs1p)
- TOR1 (phosphatidylinositol kinase-related protein kinase TOR1)
- MPH1 (3'-5' DNA helicase)
- ORC5 (origin recognition complex subunit 5)
- RFC3 (replication factor C subunit 3)
- POL3 (DNA-directed DNA polymerase delta POL3)
- MCM1 (transcription factor MCM1)
- TOR2 (phosphatidylinositol kinase-related protein kinase TOR2)
- POL1 (DNA-directed DNA polymerase alpha catalytic subunit POL1)
- SGS1 (ATP-dependent DNA helicase SGS1)
- RAD57 (putative DNA-dependent ATPase RAD57)
- POL12 (DNA-directed DNA polymerase alpha subunit POL12)
- HSC82 (Hsp90 family chaperone HSC82)
- SWD3 (Swd3p)
- DBF4 (protein serine/threonine kinase activating protein DBF4)
- SWC4 (Swc4p)
- TOP3 (DNA topoisomerase 3)
- RFC2 (replication factor C subunit 2)
- ORC1 (origin recognition complex subunit 1)
- RRM3 (DNA helicase)
- MCM4 (MCM DNA helicase complex subunit MCM4)
- RFC5 (replication factor C subunit 5)
- ORC2 (origin recognition complex subunit 2)
- EST1 (Est1p)
- SEN1 (DNA/RNA helicase SEN1)
- ARP4 (Arp4p)
- MCM7 (DNA replication licensing factor MCM7)
- MFT1 (Mft1p)
- RAD28 (Rad28p)
- SWD1 (COMPASS subunit protein SWD1)
- RFC4 (replication factor C subunit 4)
- ORC4 (origin recognition complex subunit 4)
- TOP1 (DNA topoisomerase 1)
- YAF9 (YEATS domain-containing protein YAF9)
- RAD52 (recombinase RAD52)
- POL31 (DNA-directed DNA polymerase delta subunit POL31)

Set: THO2
